GO term: feeding behavior
Species: Xenopus tropicalis
Database: Gene Ontology annotations
Description: Behavior associated with the intake of food.
Identifier: GO:0007631
Synonyms: behavioral response to food; behavioural response to food; feeding behaviour
Parent terms: is a behavior
Child terms with annotated genes: adult feeding behavior (7); eating behavior (2)
Aspect: biological process
Evidence codes: IBA biological aspect of ancestor; IEA electronic annotation

Genes annotated directly (5):
- npy (neuropeptide Y): involved in, IBA
- hcrt (hypocretin (orexin) neuropeptide precursor): acts upstream of or within, IEA
- npw (neuropeptide W): involved in, IBA
- npb (neuropeptide B): involved in, IBA
- hcrtr2 (hypocretin (orexin) receptor 2): acts upstream of or within, IEA

Further genes annotated to more specific terms (8):
LOC116406645, cartpt, gdf15, LOC100492550, cartptl, agrp, LOC116406646, MGC145330
